Organism: Mus musculus
Source: Enrichr library MGI Mammalian Phenotype 2017
Set type: genes associated with a phenotype

Genes (80):
- Ahnak (AHNAK nucleoprotein)
- Slamf1 (signaling lymphocytic activation molecule family member 1)
- Zbtb46 (zinc finger and BTB domain containing 46)
- Dusp4 (dual specificity phosphatase 4)
- Aqp4 (aquaporin 4)
- Lgals3 (lectin, galactose binding, soluble 3)
- Irgm1 (immunity-related GTPase family M member 1)
- Il15 (interleukin 15)
- Sdc1 (syndecan 1)
- Pou2af1 (POU domain, class 2, associating factor 1)
- Ifi47 (interferon gamma inducible protein 47)
- Stat6 (signal transducer and activator of transcription 6)
- Jchain (immunoglobulin joining chain)
- Muc5ac (mucin 5, subtypes A and C, tracheobronchial/gastric)
- Mcpt8 (mast cell protease 8)
- Igtp (interferon gamma induced GTPase)
- Tnfrsf1a (tumor necrosis factor receptor superfamily, member 1a)
- Il5 (interleukin 5)
- Ifng (interferon gamma)
- Hmox1 (heme oxygenase 1)
- Il9 (interleukin 9)
- Nos2 (nitric oxide synthase 2, inducible)
- Tbx21 (T-box 21)
- Otc (ornithine transcarbamylase)
- Il5ra (interleukin 5 receptor, alpha)
- Il27ra (interleukin 27 receptor, alpha)
- HLA-DQB1
- Ctnnb1 (catenin beta 1)
- Cd4 (CD4 antigen)
- Il10 (interleukin 10)
- Ltb (lymphotoxin B)
- Lepr (leptin receptor)
- Apoe (apolipoprotein E)
- Il17rb (interleukin 17 receptor B)
- Flt3l (FMS-like tyrosine kinase 3 ligand)
- Fcer1g (Fc receptor, IgE, high affinity I, gamma polypeptide)
- Tnf (tumor necrosis factor)
- Il4 (interleukin 4)
- Il33 (interleukin 33)
- Il13 (interleukin 13)
- Clec10a (C-type lectin domain family 10, member A)
- Ifngr1 (interferon gamma receptor 1)
- Nfkb2 (nuclear factor of kappa light polypeptide gene enhancer in B cells 2, p49/p100)
- Kit (Kit proto-oncogene receptor tyrosine kinase)
- Il12b (interleukin 12b)
- CCL13
- Plau (plasminogen activator, urokinase)
- Cd24a (CD24a antigen)
- Csf2 (colony stimulating factor 2 (granulocyte-macrophage))
- Il6 (interleukin 6)
- Il6st (interleukin 6 signal transducer)
- Lyst (lysosomal trafficking regulator)
- Ciita (class II transactivator)
- Ighm (immunoglobulin heavy constant mu)
- Bcl3 (B cell leukemia/lymphoma 3)
- Tpsab1 (tryptase alpha/beta 1)
- Itpkb (inositol 1,4,5-trisphosphate 3-kinase B)
- Nfatc2ip (nuclear factor of activated T cells, cytoplasmic, calcineurin dependent 2 interacting protein)
- Igha (immunoglobulin heavy constant alpha)
- Gbp2 (guanylate binding protein 2)
- Pdcd1lg2 (programmed cell death 1 ligand 2)
- Itgb7 (integrin beta 7)
- Tnfrsf1b (tumor necrosis factor receptor superfamily, member 1b)
- Iigp1 (interferon inducible GTPase 1)
- Ebi3 (Epstein-Barr virus induced gene 3)
- Ccr1 (C-C motif chemokine receptor 1)
- Lta (lymphotoxin A)
- Il3 (interleukin 3)
- Il4ra (interleukin 4 receptor, alpha)
- Rgs16 (regulator of G-protein signaling 16)
- Fas (Fas cell surface death receptor)
- Txk (TXK tyrosine kinase)
- Cxcr2 (C-X-C motif chemokine receptor 2)
- Il18 (interleukin 18)
- Selenop (selenoprotein P)
- Gnai2 (G protein subunit alpha i2)
- Ptafr (platelet-activating factor receptor)
- Ier3 (immediate early response 3)
- Cd44 (CD44 antigen)
- Map3k14 (mitogen-activated protein kinase kinase kinase 14)

Gene set: MP:0005027 increased susceptibility to parasitic infection
